Organism: Mus musculus (genes given as human orthologs)
Source: Harmonizome dataset Allen Brain Atlas Adult Mouse Brain Tissue Gene Expression Profiles
Set type: tissue
Association: gene-tissue associations by differential expression of gene across tissues
Measurement: gene expression by in situ hybridization

High expression (782):
IFITM5 PEX2 ARL8B FOXN2 MMGT1 CAMK1G EIF2AK3 SLC35D4 OVOS2P HIF1AN ACTR1B UNC13A H2AZ2 BOLL TBC1D19 CASP7 DUSP26 CSNK1G3 LPCAT3 BBIP1 PRKAA2 MICAL1 C9orf40 KLHL20 THNSL2
LYRM1 KCNN4 SPAG6 ZNF800 LCN12 TUT7 EFHD2 PABPN1L ZNF598 C7orf25 PLAUR LYAR CFAP74 GPR162 AGMAT SSU72 TRPC4AP GMEB1 GPAM TXNDC15 MTMR7 GTSE1 MIMS2 MOCOS GMPR2
MPST TNPO3 ASH1L DPY30 WDR83 RAB28 IFI35 TBCE ZNF560 ANKRD33B HABP4 UCHL5 POLR3H PEX11G LACTB ATP1B4 STAG2 CTRB2 FAM76A GLIS1 SH3BP2 CLEC4F PHF1 MYO9B WDFY4
CCHCR1 CDH26 EED USP10 GAL3ST1 HMGCR TIMM8B PIP5K1C CDC26 LOC100129924 MPHOSPH6 ADD1 TMEM240 LOC101928220 BLOC1S1 ARC PJA2 TVP23B SMG7 C16orf46 BYSL CD34 OSBPL10 ANKZF1 PCDHGB6
LOC728637 FARP1 CREB3L4 GPR21 ACSS3 DSN1 KRT1 PTK2 SPPL3 JSRP1 IRX6 CA5B FERD3L L3MBTL3 ZP1 NEIL3 NUDCD3 RPUSD1 SLC17A5 DTWD1 TAF9 OR5J2 YIPF3 RTF2 SIRT7
ACIN1 PIK3R5 DNAJC14 UEVLD PFKP CNEP1R1 HEBP2 CAV2 CCDC138 FBRSL1 AKIRIN1 KNSTRN MAEL JMJD4 ACYP1 SFTPA1 TAF5L TMBIM4 NRAS EGR2 SNX5 MIXL1 OR10S1 POLR2J ACP3
CABLES1 ROM1 YJU2 KCNH5 BCL2L11 RRM2 CDPF1 SUMO2 UBR7 LLGL2 TMEM86A PDCD10 APBB1IP TMED5 VDAC1 FAM110D RNF214 TAF11 ZNF428 ZNF648 FERRY3 LRRC56 PSMA5 LHFPL1 SLC9A4
THOC1 F2RL1 KLHDC1 CCKBR FEZF2 ARL11 DUSP29 MTX1 BCDIN3D LRWD1 MEIOC TMEM220 GPA33 GPKOW ANKLE1 SLC30A4 SDHC JDP2 SBDS SUGCT AMBRA1 IFI16 STARD3 TBC1D8B ATAD1
PKM PDLIM1 PTEN MAPK9 EFNA1 SMARCD3 DAPK3 ARFGAP3 ASPSCR1 PCK2 ZC3H10 FAM110A ATG4C PSMB3 SH3GL2 LTB NFYB NUDT5 NDUFS4 PODN RILPL2 ENDOV DCAF5 WASHC3 ZNF280B
SORCS1 TDP1 ZNF790 NR4A1 SYN1 PRPF39 TRPM6 GNL3 MRGPRX2 MRPS6 TIMM44 DYM RTL1 POLA2 TFDP1 AMMECR1L PIBF1 MAST3 KRT24 FBXL16 DAB2IP SNX12 SMTNL1 TMEM200A SUSD3
SKAP2 KIFAP3 PPP1R15B F7 TPM3 THAP11 NDEL1 BPIFB3 ZKSCAN8 RNF122 TET3 CTSG PRR3 FHIP1B SLAMF6 FRMD6 ZNF830 LRRIQ4 GPR143 DCAF12 CCN1 RPL7L1 BRD7 PER2 SPMAP2
MMRN1 SEPHS1 DENND5B ABHD14B ZNF282 B3GNT3 LYSMD4 RAVER1 STX1A SNRPN DNASE2B CEP55 BORCS6 NUDT14 OR6F1 ZNF205 CD8A VPS36 SPATA31F1 BFAR MBNL2 CRACR2B GSC2 FOXN4 CSNK1D
GSTK1 SFRP4 GALNT7 C16orf90 ELL APOB GRAMD1B ARL4D MTPN ISG20L2 DUSP6 DCBLD2 TCEAL5 FBXO9 TRA2A MYL1 RBM26 GIPR HNRNPR HHIPL2 TRAPPC6A GID8 GOSR1 WDR33 HPGDS
DUSP9 TNNT3 EHHADH HMX2 TMEM138 RPA2 ZAR1 BAZ1A JCAD HOXA6 HR CACNB4 CENPH SAMD7 ZNF436 UTS2R SERP2 SPIRE1 MYOG FADD SCN4A VPS8 STRC POLR1H RPS27A
MINDY4 SFMBT1 BKGD MARCHF6 ADAMTS8 TENT2 MRPL50 UBIAD1 SPC24 KCNT2 RD3 TAAR6 TRAPPC1 TIMM21 LGI1 CCDC9 DCTN6 RHOBTB2 BNIP1 NCCRP1 IGFN1 LY6E SNRNP27 MIOS ACAP1
PPP1R14D ALOX12 POC1A ATF7 PHF24 LACC1 TRPM8 IL23A OGA CLK3 ADGRF2P SLC30A7 EIF2B2 PTRH2 ALG3 FANCG KLK5 SMIM24 GATA6 SLC4A11 ROS1 DLG1 SLC10A7 ZNF281 POLI
DIABLO PTX3 CYB5R4 NSMCE4A RPS6KA3 NBEA CIBAR1 SELENOK ADAM20 NAPA ROR1 EIF4E RGS4 GPR20 LRRC41 RAB1A ZDHHC2 CDK5R2 IL17RA MRPS16 API5 GTF3C4 DDX54 VGLL2 WDR45B
CPXCR1 OLFM1 ZNF334 GPR158 ZBTB16 RTP4 NIFK OXNAD1 SEPTIN1 NTM INTS13 OAZ3 LARP1 MTBP UHRF2 BBLN YTHDC2 NQO1 FGA POU4F2 SPRY1 PLEKHA4 CLDN9 CHMP7 ECT2
FCN1 DIS3L2 BIRC7 ANAPC16 DUSP3 TBC1D20 NMT1 SLC25A44 FAM133B GARRE1 PROZ B3GNT7 UCP1 SETD3 KRT82 SPATS2L KDM7A CCDC33 OPN4 GADD45A PIH1D1 POP1 MAPK10 NPM2 COMMD4
OR13A1 ELL2 FOS DYNLL1 KIAA0319 ZFYVE16 HARBI1 ZC3H14 KLF5 SKP2 URI1 CCDC28A PTRH1 TMUB2 TMEM117 RARS2 DLGAP3 ASCL2 ZNF667 SIGLEC10 PPIF RBM15B NPNT KLHL30 BNIP3
TMEM17 PIM3 PYCR2 NFATC4 ZNF593 MDFIC SDHB PIN1 CD7 HLA-A IER5 LAMC2 REC114 C12orf57 FFAR3 ZDHHC8 SEC63 PLA2G4B TNNC1 BTBD10 C6orf141 ABHD6 HOXB1 RNASEH1 BCL9
LRRC45 ACVR1B DGKH ASAP1 THBS4 ALAS1 SNTB2 AKT3 STARD8 EDC4 RAB3D UBE2Q1 CBY3 UBTD2 METTL25B TCTN3 SMCO2 CD6 SORCS3 KSR1 NCAPG ZNF652 TEAD2 MAFF SLC25A23
BMAL2 ARHGAP32 HIPK4 NFKBIZ MNT ZC3H12B SAFB ATG13 NMD3 KIAA1549L ASRGL1 ILF2 UCMA OPN1SW POLR3C STOM DCTPP1 BANP PPIC CDCA2 AGXT WIPF1 TP53INP2 ZBTB10 ING2
EGR3 ZFAND4 DNLZ SAMD4B EXTL1 QTMAN YPEL3 BLOC1S4 INTU RASL11B CALHM6 CHMP6 MPIG6B GCA KCNB1 VTI1A AFAP1L1 TOMM22 DNAJB5 ALDH3A2 POF1B PFKM PPID MCUR1 ETV5
KIAA1217 LNPK PER1 MANSC4 SLC52A2 ABCB6 ESRP1 SMAP1 VGF TIMM17B SPRED2 ZBTB26 HS6ST3 BCL7A MATR3 VOPP1 HOXB3 NDFIP2 SLC39A1 IL5 MSTN OAS2 ZNF274 EXT2 UGT2B7
GPR160 COPZ2 WASF2 PPM1B WNT10A UIMC1 PRKAG1 CYTL1 SLITRK5 SAMD15 VMA22 EGR1 CCDC166 C14orf39 CFAP276 NMRK2 SEC14L2 XRCC6 ARHGAP1 DDX19A ACSM3 OR7C1 MAPK14 CCAR2 SLC25A21
UNC50 TSNAX MRPS33 MCL1 THY1 ANK3 UNCX GPI IGSF9B PAF1 PAK5 RSPO4 H2AZ1 ADCY2 STRBP MAPK8 SLC1A5 EFCAB6 ZC3HAV1 AMZ1 STUB1 SCN11A MAPK7 PCDHA10 SLX4
PPP4R3B RAB6A UBXN2B LRRC32 NSG2 LMBRD2 PTCD3 MTHFS FGR MIB2 ADGRA2 NEURL1B CPA5 FBXW5 TAS2R4 GSTM2 PDAP1 VTI1B KAT14 LIMD2 PKHD1 GPR61 DR1 PTPN23 ABCA3
INTS9 SAA1 CNNM4 ADPGK PPP1R37 CIRSR NPTX1 GIPC1 WARS2 FDXR MYL4 GMPPB LUZP2 ARL2BP CAB39 DDX25 DMP1 RPH3AL HECW2 PAK6 CDC34 DNAJC28 PDE8B SACK1F SRR
CAMTA2 HERC4 KRI1 PRR14 SYNJ2 MTERF1 USP46 MFSD2A KHDRBS3 VMAC TRIM38 RALY CMKLR1 CDYL VRTN THPO CNPY4 FAM167B HIVEP3 CUEDC1 MTRF1L YRDC TMEM121B PDZRN3 CCL21
FBXW7 VIPR1 SNX15 ATP5MK CZIB BRIP1 SHTN1 HKDC1 LRRC4C OR52B2 IL2RB MEAF6 MTHFD1L PDCD1LG2 NEURL4 PAIP1 MORC2 DBT TLCD3A SRMS PURB OLR1 TBCCD1 SATB2 TSSK2
ABCA8 GAB2 HIC1 CYP8B1 WHR1 RHBDF1 OTUB2

Low expression (792):
CLDN12, LMOD2, GET1, LCA5L, RBAK, SLC34A1, WDR86, PALB2, ENTPD2, IMPG2, H1-8, IL17RC, TCL1A, DECR1, CAPN9, ZNF182, LRBA, SLAMF7, CEP63, SLC7A6, BAMBI, DOCK8, ISLR, SPAG1, SLC12A8,
AXL, GJB5, ERICH1, MACROD1, FIGN, CDCA5, PLEKHN1, VGLL1, HOOK3, PTTG1IP, CD247, TMEM185B, ZBP1, INHBC, GP1BA, CHD7, RCBTB2, ITIH5, MFNG, CELA1, OGFOD3, TMEM253, RAB39A, THEM5, KIF12,
SRPRB, SERP1, CMKLR2, SLC23A3, TAS1R3, NAT1, TCF19, CTSS, PPP4C, RNF213, BCHE, SLC16A4, ASPN, MIMS1, NHP2, C1GALT1, ELOVL3, CBX5, ZBTB5, SMTN, TSSK1B, AHCYL2, P2RX5, KDF1, SLC35A3,
HDAC11, FUT7, DNM1L, MOSMO, PCDHB2, HEATR6, SLC9A8, WBP4, ERAS, PSMG2, PCYT2, RASIP1, MBD3L1, PLD2, GRK2, ADH7, STBD1, ATP1A2, GJA5, APOBEC3B, CD164, KCNH2, REPS1, WBP1, MIA2,
CAMP, TAFAZZIN, MYL12B, EVI2B, STC1, WNT7A, ENOX2, APOA2, GORASP2, TRIM31, RNASET2, RNF216, AXIN1, AAMP, TLE5, SLC22A12, ALDH1L1, OXLD1, DNAJB4, CDKAL1, STAB1, SOD3, ZFHX3, CCR6, TFAP2E,
SH3BP5, LRIG1, ABCA12, RBM47, TCF7L1, MUM1, OAS1, NUP93, KCNQ1, KCNE4, MOB3B, TNIP3, LRAT, ACY3, FLT1, FKBP9, ATP2B3, PPHLN1, NRL, CMPK2, ANKRD22, ARL14, TMEM35A, PLA2G4A, BCAT2,
RAB13, G3BP1, RTTN, ANO1, EXOSC3, MZT2A, PLIN3, TCEAL7, RAD54B, KYAT1, ROPN1L, SLCO3A1, COL8A2, MED31, MAGEH1, RTL8C, TAP1, VIL1, SERPINF1, FASTKD3, CFAP418, USP50, TMEM218, SURF4, SHKBP1,
ZNF658, PAIP2, GOLPH3L, GLI1, SPP1, FNDC7, CMTM8, CACNA1C, HDC, REC8, WIPI2, MSS51, NFATC1, GPR101, TINAG, GPR139, TSR2, APOE, CHPT1, CHORDC1, NDRG2, LONP2, SHROOM1, DYRK1A, PKIA,
HS6ST2, NHSL1, BCAN, SMIM3, TRIM9, NODAL, HACL1, FRRS1, MTSS1, EXOC3L2, S1PR2, FXYD4, SLC35F2, SPATC1L, ALS2CL, FGFR1, UBLCP1, LRRC20, TNRC6A, ST7, STEAP3, STYXL1, NEK4, PKNOX1, APPL2,
CYFIP2, FAM209B, PPY, RIT1, LINGO4, HIGD1A, CD177, TRNT1, PDGFRB, ILF3, TULP3, CD74, CDH23, ENKUR, ZFYVE21, PARP12, PAK2, NT5C3A, CDIN1, EIF5, SNAPIN, UBR4, OR10C1, GNGT1, TEKT3,
ARMH4, KBTBD11, SRP72, NUTF2, MPPED2, ZC3H11D, BAIAP2L1, SEMA7A, PCBD1, ABCG2, MGP, ATP1A4, UFSP2, STX16, VIM, ZNG1A, CASQ2, PGM1, RAB29, OVCA2, CHD6, RELB, CACUL1, SMG9, SDCBP2,
PPM1G, DLK1, CCNO, SYAP1, MITF, NEDD1, MRPL32, CTRL, UBE3A, IQCF1, TKT, SLC26A6, SGMS1, SDC4, SFR1, FASTKD1, RIT2, DGAT1, BICRA, RASA1, RAP1GAP, EVA1A, MAVS, IDUA, GOLGB1,
MAPK3, PNP, CAPS2, TMEM176A, CCDC47, DBP, HGH1, SGPP1, SUV39H2, KLHL34, FIG4, RNASE12, NOTCH3, TXNIP, PWP1, SCPEP1, CYP4F12, SPARC, NANOS3, INPP5B, TSPAN8, SVIP, CFAP161, SBNO2, HECTD4,
KCTD9, COL4A3, CCNDBP1, ANO6, ZIC5, REEP4, SLC25A24, PLP2, GPR65, TMUB1, GPX2, YARS1, SLC25A33, ZSWIM9, MYOC, ARMCX6, AUH, MED28, PLD5, SMS, ARMC7, LPCAT2, TMPRSS11A, BTC, PIAS2,
PALM2AKAP2, TSN, ALDH1L2, TNFSF14, LRMDA, TIMP1, ELMO1, SLC6A13, ARL6IP1, RRM2B, ANXA2, TMOD2, KPNA4, APOOL, XPR1, TMEM192, ERLIN2, PLXNB2, CHID1, ESR2, OR1S1, PRKAR1A, SLC22A13, SCRN2, ZNF786,
TJP3, LRCH4, RNF223, EBF3, CCDC106, ZNF276, RAB22A, MAPKBP1, OR7A17, TPO, KERA, TMPRSS6, ART4, UCK1, TMEM184B, AMIGO2, LIN7C, EFEMP2, TMEM160, DDX24, NEK5, S100PBP, FBXO8, TRIM68, NAA80,
CFD, DET1, SLC38A1, SCAMP1, LHFPL3, COPG2, TOR1B, AGFG2, RAD9A, BEND3, ALKBH2, KCNH8, POSTN, CST3, EFCAB7, PRRX2, ZSCAN29, AMDHD2, NEDD9, CEP57L1, PGF, TEX261, GALM, CHAF1A, PCSK6,
HOXD10, GTF2I, CREB3L1, TKTL1, IP6K2, ATP6V0B, MBD4, POLD1, TSTD2, COL11A2, ZNF687, FFAR4, COPA, CLDN1, DCUN1D5, ADI1, PDK4, CRLF2, PAH, H1-6, CLEC10A, ITM2A, NNAT, HELB, USP9X,
EDDM3B, MTM1, SLC22A4, DNAAF9, MOK, CRAMP1, NBAS, PRPS1L1, CD8B, PPARGC1A, CPSF1, NMUR1, TIMM29, CFAP263, APOC4, PLPP7, ACACA, CDX2, FZD8, PLEKHA8, ZFX, EEF2, BBC3, MAPKAP1, CANX,
WNT7B, PDGFRL, NADSYN1, BRS3, BARD1, MYD88, FLVCR2, WDFY1, NCAPG2, ADGRE5, CSRP2, CCM2, ZFR, KIF17, PRR5L, FAM184A, KRTDAP, GGT1, CHGA, STIP1, CLU, TMBIM1, RHEBL1, UFC1, DPP6,
SBK3, IL1B, TOP1MT, FCGRT, CHRNA2, MST1, SLC8A3, CBLIF, ZBTB49, RPL4, PABPC4, CSK, CNTNAP2, SAMHD1, PPP2R2B, SERPINH1, BEX3, SHCBP1, ABCD3, ZNF726, SCARB1, MTIF3, BLTP2, OR13G1, CYP2J2,
DCN, TTC1, STX2, ISOC1, USP22, DEPP1, FIBP, GNG7, SLC5A3, MLF1, FBLN1, TUBGCP3, ADHFE1, HOXB13, FABP12, TCIRG1, KCNE3, AQP4, ANKRD23, MEGF11, CACNG5, TROAP, MS4A7, ISYNA1, ATP5PF,
AKNA, PPP2R1A, ITIH3, WDFY3, EFEMP1, PRNP, DPYSL3, HIPK1, GALNT17, CNIH1, VSX2, PRCC, NCOA4, SLC9B2, CDC25A, NTNG1, FRS2, SNAPC4, RPS26, PALLD, PARP10, PPM1J, SLC6A15, CDH3, FGF20,
IGFBP3, NANS, GNAI3, SYTL3, TXNRD3, CD200, TMEM209, MARK4, UPF1, HAL, MAP3K6, PTF1A, SMPD2, C19orf47, KCNJ8, RBM27, COLEC12, SGCG, KIAA1328, ANGPTL4, FGF21, SMPDL3A, C9orf85, CFTR, DYNLT1,
GUCA2A, VARS1, DLL1, ANKRD33, ATP2C1, ZCWPW1, CWF19L2, RRN3, METAP1D, CHAD, BCS1L, CTRC, XPO6, TNS2, BPIFA1, KRT73, RBBP5, RIMKLA, VWCE, BCL2L1, PIGS, DNAAF2, PAPSS1, GJA1, DHCR7,
GSKIP, CALB2, RBIS, STRA13, DSCC1, ISL2, MORN2, GPR37, SPAG7, CNOT11, SEC24C, CYP2S1, CCL24, KMT2B, ESPL1, PKD1L2, SEPHS2, PPP4R1, MAGED2, BRMS1L, LY6G6C, ABHD4, CYB561D2, FBP1, ATP6V0E2,
GPAT3, UBN2, TAF9B, TCHP, LPAR6, PNPLA6, SPACA3, GDPD4, ACLY, OSTC, NUDT11, ZNF579, CIZ1, NDE1, DDR1, MAPRE3, SSR1, ARHGAP6, PAN3, MASP2, NUP98, RASSF8, DDX5, DEF8, ADAMTS2,
FBXO36, TAF4, SCRG1, SLC2A5, LRRC34, HADHB, ORAI1, NRG4, URGCP, NOP9, SORBS3, IL13RA2, TBC1D9B, LRRC10B, CD302, EPYC, EIF4A3, COL4A5, RAPGEF3, GTF2IRD1, TM4SF20, KLHL24, STAMBPL1, HAAO, WNK1,
FZD6, SCN10A, ATRAID, MC4R, IGF2R, WDR25, TTC24, PDGFD, TLR7, GABARAP, INPP4B, CMTM5, RARRES2, MLST8, DPYSL5, MOBP, CHGB, ZFAND2A, MSI1, PBRM1, COMMD8, ACSBG1, FCHSD1, PBX3, GSX1,
MARCHF10, C1QL2, LRP1B, MATCAP2, ASB1, SMU1, TUBB3, IFT140, MESD, UBE2Q2, DDX17, KIAA0040, ADAMTS18, C6orf136, ID4, SLC36A4, TLE2, HDGF, RGL2, PHF14, CTNNB1, RTL3, UBE3D, SCG2, ALDH16A1,
IFT52, HTR2B, PIGX, TMCO1, GSTCD, AMER1, ZNF219, CFAP206, ADORA2A, MGAM, CASP2, BLCAP, CGRRF1, NKIRAS2, ODAD4, PPP2R5D, KRT36, TRPM7, PIK3C2B, INIP, ZNF398, TMEM140, VWF, BTD, DERL3,
LYSMD3, PRMT2, DPPA4, TTC16, SYCP2, PHLDB1, MORF4L1, TAF15, SIGLEC8, INCENP, HES7, TCEA3, ASB6, TAS2R16, TMF1, AAR2, FBXW10

Gene list: Anterolateral visual area
